Gene list: EHF human tf ARCHS4 coexpression
Species: Homo sapiens
Database: Enrichr library ARCHS4 TFs Coexp
Set type: genes whose expression correlates most with the named gene across public RNA-seq samples
Resource: http://amp.pharm.mssm.edu/archs4

Genes (299):
EVPL, DEFB4A, KRT20, ST6GALNAC1, KRT13, CLDN7, EZR, C9orf152, CBLC, STEAP2, GPR87, SDR16C5, KIAA1217, SCEL, EPS8L2, SERINC2, ZBTB7C, CLCA2, IL36RN, JUP, CXCL17, TANC1, GRHL3, SHROOM3, PGLYRP4,
SLC44A4, DSG2, LCE3E, CASZ1, PLEKHS1, PTPN3, LSR, CNFN, GRHL1, TGM1, FAM110C, CPNE3, KLK7, ZG16B, TPD52, CTNND1, MYO5B, LRBA, MUC13, CKMT1A, ANXA8, PATJ, SPRR2E, GGT6, ARHGAP32,
PRAC1, PERP, TWF1, SH3RF2, SERPINB13, CEACAM7, TJP3, SPINK5, MAP7, ATP8B1, ALS2CL, BAIAP2L1, SPRR2F, KRT4, GBP6, ELF3, C6orf132, S100P, FXYD3, TRIM29, SOWAHB, SERPINB3, CLDN1, NDRG1, RBM47,
GPA33, POF1B, BICDL2, CLDN3, CANT1, ARHGEF34P, ALOX12B, CRYBG1, ACACA, TMEM45B, CEACAM6, CKMT1B, SLC6A14, PLEKHA7, B3GNT3, MUC1, KIF16B, PIGR, SGPP2, WWC1, ADGRF4, LYPD3, ST14, GRHL2, ARHGEF37,
ESRP1, PLA2G4F, S100A7, SCNN1A, DUOXA1, DEFB4B, LGALS4, ARFGEF3, GJB4, KIAA1671, ATP2C2, KLK13, LRRC31, CSTA, S100A7A, CAST, PCDH1, TMEM184A, GOLM1, DSG3, MPP7, AP1M2, CDC50B, CEACAM1, KRT23,
ELMO3, SELENBP1, FUT3, MFSD6, SLC10A6, GJB3, NET1, FOXA1, CD9, CLCA4, KIF13B, TMPRSS2, TNFRSF21, PRR15, ATP12A, SCNN1B, CDCP1, TMEM125, MYO6, KLK8, ARHGEF35, KRT78, EPN3, CLDN8, ESRP2,
SERPINB4, ANXA1, SPINT1, CD46, TFCP2L1, PKP3, SLC9A2, SPRR2B, FOLH1, CDS1, SPDEF, CDC42BPG, MYO1D, FAM3D, TSPAN1, RHOV, GCNT3, ARHGEF5, TMPRSS11D, MAOA, RNASE7, CRB3, AGR2, ATP10B, CTC-518B2.8,
RAPGEFL1, CPD, SLPI, TM9SF3, SACK1H, KRT19, ZNF664, CNOT12, SDCBP2, CYB561, SGMS2, FLNB, INAVA, MISP, NCCRP1, PLEKHG6, IVL, ERBB3, PRSS22, KRT6A, TRPS1, EPS8L1, MUC20, TSPAN8, CAPN9,
SBSN, GALNT3, FAM25A, ITPKC, LY6D, CRYBG2, KLK10, MPZL2, GOLGB1, MYH14, ARHGEF16, CDH17, AQP3, DHRS9, PRSS8, DSC2, HEPHL1, SDC1, TMPRSS11A, PAX9, TMPRSS11E, RHCG, TACSTD2, ABHD2, CERS3,
KLF5, CLDN4, EPCAM, GJB2, SERPINB12, DSP, LCE3D, CGN, IRF6, ZNF750, TMEM54, AIDA, MCCC2, NKX3-1, SPRR2A, SPRR1B, S100A14, ABCA12, EPB41L4B, PROM2, LAD1, PKP1, A2ML1, RIPK4, CDH1,
NECTIN4, SPINT2, PTPRF, LCN2, DUOX1, SDC4, MYO5C, PRR15L, RAB25, PI3, TRPV6, CWH43, MAL2, FGFBP1, SACK1B, PPL, MUC4, TMPRSS4, FERMT1, DUOX2, CDH26, PGLYRP3, SLK, SPRR1A, NXPE1,
STEAP1, CMTM4, PLS1, ALDH3B2, ATP11B, MAB21L4, MAPK13, TMC4, TJP1, LRP11, NHSL3, MST1R, TC2N, CLMN, MLEC, SPRR2D, RPTN, SERPINB5, USP54, F11R, HID1, SFN, RNF39, ENTPD5
